ZNF22 (zinc finger protein 22)
Homo sapiens, ChEA3 tissue library, brain

Content: genes co-expressed with the factor in samples of this tissue

Co-expressed genes (300):
SEPTIN14P4, RP11-436M15.1, CTSC, PELI2, DUSP11, LIMS3, DSN1, MAPK6, KCNMB3, CTSLP8, AC108938.5, RPL23AP30, HS2ST1, PHIP, RP5-875O13.6, EYA3, ARR3, SULT1A3, EIF4E, ARID2, ZNF606, EBLN2, WTAP, G6PC1, RP11-572P18.1,
PFDN4, PSMA3, ARHGAP12, ARF4, CSNK1A1, KLHL28, TRA2A, LDHB, CNOT9, ZNF135, TOB1, TPH2, STMN1, RDH16, RPL7, SRSF3, SAR1A, PSMB5, TLK1, ZNF286A, THUMPD1, GNL3, UGT2A1, SMIM30, SET,
OCLN, STK31, STON2, ANKRD10, PSMA2, ANP32E, TMEM33, CASP2, GIPR, SRSF6, MRPL42, MORF4L1, PPP6R3, LSM12, ALPK1, SLC22A25, MMS22L, GPBP1, NDUFV2P1, LCLAT1, BNIP3L, SPINK7, SRSF10, THRAP3, PAFAH1B2,
PPP1CB, CREB5, CAPZA2, NECTIN4, LDHAL6CP, MTPAP, MAPK1IP1L, GLCCI1, TECRL, RP11-333E13.2, STRN3, CKS2, NXNL2, PTBP2, SLC26A10P, ARF6, CHIT1, PAN3, NUP107, KIF20B, HMGB1, DYNAP, BZW1, AL365202.1, HTR1D,
CDK1, MTF2, DNAAF10, RP11-749H20.3, ADGRG4, MIER1, H3-3B, WEE1, POGLUT1, NHSL1, C18orf54, ZNF518B, SOX9, SKIDA1, NUSAP1, DCLRE1C, XRRA1, DDX5, CEP95, NDC80, RP11-124L9.2, NPAP1, PAPOLA, DDX3Y, FH,
GNAI3, CTCFL, TSPAN6, SNRPGP10, CAPZA1, BARD1, DCTN6, XX-CR54.1, MRPL47, TMEM209, NUP43, LINC02898, PDE6A, C6orf62, EFCAB3, DCUN1D1, CHP1, C1orf56, THOC2, RP11-153M7.3, ADH4, WHAMMP3, SYNE2, CCDC38, HCAR1,
BAG4, RP11-234B24.6, SLFN12L, AEBP2, CENPQ, UBE2G1, TRIM59, RP1-76C18.1, ETNK1, RRM1, SRP9, PSMA4, SLX4IP, SRGAP2C, TGFBR1, SH2D6, GALR1, TMEM41B, KPNA3, EIF2S1, IAH1, FAM76A, POGZ, DPYSL2, NBPF14,
LDHA, BUB1, AIFM1, ZNF835, GTSF1, GPN1, RO60, CALM2, NUP155, ARL17B, SSBP2, TCF4, PRRG4, SARNP, PARP15, BMS1, NOSTRIN, AASS, NFIA, RANBP17, CXADR, HAT1, FBXO48, DPRXP3, RP11-673C5.1,
PAICS, H2AZ1, CFAP69, TBL1XR1, TOR1AIP2, ORC3, BRCA2, PPP2R5C, MIS18BP1, PGGT1B, ALG10B, TP53, SLC5A1, FDFT1, ITGB3BP, UBA6, TTK, TMEM154, LLNLR-285B5.1, RBPJ, ARID4A, SBNO1, RP4-635E18.9, FAM117B, HIF1A,
HNRNPH1, GSTP1, MCOLN3, SEC22B, PTPRG, CNN3, HTR7, CHMP1B2P, AKAP13, IGDCC4, SHISAL2A, BCL11A, TOP2A, MDM4, RAD21, WBP1L, ACSM2A, RSPRY1, TCF23, SINHCAF, C4BPB, CRBN, PSMB6, BTF3L4, NUDT19,
ZNF662, SLC39A9, ZNF292, NUP37, ZIC2, TFAP2C, HTN1, DELEC1, RP11-286N22.8, RP11-500M8.7, DCUN1D4, RAD54B, ZFHX4, PATE4, ECT2, TGIF1, ASPM, SDCBP, LYL1, WDHD1, ILF2, NPIPA5, CRYZ, BSND, TNFRSF9,
FOXG1, TRAPPC12, KMT2E, MARCKS, GADL1, SUPT16H, IDH1, POU5F2, RP11-515E23.1, KIF23, TMEM236, ARL6IP1, ZNF781, NUF2, CYP1A2, ADNP, GLYATL1, PSMD11, PRDM14, HMBOX1, PTEN, KPNA2, RAD52, SLC22A16, RP11-460G11.2
